Organism: Bos taurus
Source: Gene Ontology annotations
Aspect: biological process
Evidence codes: IEA electronic annotation

Genes annotated directly (2):
- RRM1 (ribonucleotide reductase catalytic subunit M1): involved in, IEA
- RRM2 (ribonucleotide reductase regulatory subunit M2): involved in, IEA

Further genes annotated to more specific terms (44):
- E1B959
- AK4 (adenylate kinase 4)
- NUDT18 (nudix hydrolase 18)
- HK3 (hexokinase 3)
- ALDOB (aldolase, fructose-bisphosphate B)
- ALDOA (aldolase, fructose-bisphosphate A)
- PKM (pyruvate kinase M1/2)
- TPI1 (triosephosphate isomerase 1)
- ENTPD3 (ectonucleoside triphosphate diphosphohydrolase 3)
- HKDC1 (hexokinase domain containing 1)
- LOC112447087 (bisphosphoglycerate mutase)
- PGK2 (phosphoglycerate kinase 2)
- HK2 (hexokinase 2)
- UCP2 (uncoupling protein 2)
- PFKL (phosphofructokinase, liver type)
- ENO1 (enolase 1)
- AK1 (adenylate kinase 1)
- ADPGK (ADP dependent glucokinase)
- DHODH (dihydroorotate dehydrogenase (quinone))
- PFKM (phosphofructokinase, muscle)
- PFKP (phosphofructokinase, platelet)
- PKLR (pyruvate kinase L/R)
- AK3 (adenylate kinase 3)
- AK2 (adenylate kinase 2)
- GPI (glucose-6-phosphate isomerase)
- PFKFB2 (6-phosphofructo-2-kinase/fructose-2,6-biphosphatase 2)
- ALDOC (aldolase, fructose-bisphosphate C)
- PGAM2 (phosphoglycerate mutase 2)
- AMPD3 (adenosine monophosphate deaminase 3)
- ENO2 (enolase 2)
- CMPK1 (cytidine/uridine monophosphate kinase 1)
- ENO3 (enolase 3)
- GUK1 (guanylate kinase 1)
- PGK1 (phosphoglycerate kinase 1)
- AK9 (adenylate kinase 9)
- HK1 (hexokinase 1)
- NUDT5 (nudix hydrolase 5)
- GCK (glucokinase)
- BPGM (bisphosphoglycerate mutase)
- ENO4 (enolase 4)
- ENTPD5 (ectonucleoside triphosphate diphosphohydrolase 5 (inactive))
- GAPDH (glyceraldehyde-3-phosphate dehydrogenase)
- PGAM1 (phosphoglycerate mutase 1)
- GAPDHS (glyceraldehyde-3-phosphate dehydrogenase, spermatogenic)

GO term: ribonucleoside diphosphate metabolic process
The chemical reactions and pathways involving a ribonucleoside diphosphate, a compound consisting of a nucleobase linked to a ribose sugar esterified with diphosphate on the sugar.
Identifier: GO:0009185
Synonyms: ribonucleoside diphosphate metabolism
Parent terms: is a nucleoside diphosphate metabolic process
Child terms with annotated genes: purine ribonucleoside diphosphate metabolic process (38); ribonucleoside diphosphate biosynthetic process (8); ribonucleoside diphosphate catabolic process (36); pyrimidine ribonucleoside diphosphate metabolic process (4)
